Organism: Homo sapiens
Source: miEAA, NPInter mature

microRNAs (19):
hsa-miR-1238-3p, hsa-miR-1279, hsa-miR-1303, hsa-miR-130b-3p, hsa-miR-139-3p, hsa-miR-16-2-3p, hsa-miR-202-3p, hsa-miR-26b-3p, hsa-miR-3182, hsa-miR-338-3p, hsa-miR-412-3p, hsa-miR-4293, hsa-miR-4326, hsa-miR-488-3p, hsa-miR-548v, hsa-miR-582-3p, hsa-miR-587, hsa-miR-617, hsa-miR-924

microRNA set: SAMD9L
